Organism: Homo sapiens
Source: ChEA3, ARCHS4 co-expression library
Content: the 300 genes whose expression follows the factor's most closely across public RNA-seq samples

Co-expressed genes (300):
SHOX, CA5A, PCDHB1, ZBTB8B, PGBD4, NPFFR1, ZNF713, ZNF414, RBM22P2, TCF23, CNR2, FAM221A, ZNF891, HNRNPA1P54, ZNF26, HCAR1, ZBTB8A, MARVELD2, ZNF793, GDPGP1, AP4S1, SLC25A45, PDZD7, SCLY, RPSAP48,
PKD1L2, BTBD7P1, TSLIG3C, CCDC122, SLC60A2P1, MOGAT3, MPV17L, TLCD2, ZNF556, ZNF774, TRIM73, XPNPEP3, U2AF2, TRIM72, GEMIN6, OR7D2, KIR3DX1, CEP43, BCAS4, SPATA4, RPS6KA5, ZNF506, MORN3, GANAB, SLC35E3,
ZNF688, MCF2L2, ZNF665, SCAND2P, NOG, TFAP4, KLLN, TMEM266, RILPL1, C5AR2, USP8, ZNF674, PDE11A, GTF2IRD2, STPG1, TSPAN10, ZNF320, DMAC2L, MAS1, ATXN7L3, OLA1P3, MARCKSL1P2, PPP5D1P, LRRC57, SPATA17,
GNB1, NFE2L1, ZNF716, AFMID, ZNF70, P2RX5-TAX1BP3, ZNF333, ZNF383, FAM124A, FBXO48, NMNAT1, SLITRK5, RPS6KA6, PLEKHA3, HS3ST1, ZNF554, WTIP, ZNF8, PCDHA4, ATP1A4, ASB3, UPF1, ZNF850, HELB, ISY1-RAB43,
BCDIN3D, BAG6, TCEANC2, HDGF, TMEM68, NCMAP, MINK1, ZNF431, PCDHGA6, GSTO2, TRAF7, KIF6, OPA3, ADGRD2, ZNF382, NMTRS-TGA3-1, IGHD1-1, IGHD1-14, IGHD1-20, IGHD1-26, IGHD1-7, IGHD1OR15-1A, IGHD1OR15-1B, IGHD2-21, IGHD4-11,
IGHD4-17, IGHD4-23, IGHD4-4, IGHD4OR15-4A, IGHD4OR15-4B, IGHD5-12, IGHD5-18, IGHD5-24, IGHD5-5, IGHD5OR15-5A, IGHD5OR15-5B, IGHD6-13, IGHD6-19, IGHD6-25, IGHD6-6, IGHD7-27, IGHVIII-22-2, TRBD1, TRDD1, TRDD2, TRDD3, APH1A, TRIM60P10Y, ELOCP4, IZUMO2,
ZBTB25, TSPY21P, ZSWIM1, CATSPERG, NUGGC, GABPB2, IGHD3OR15-3A, IGHD3OR15-3B, ELOCP13, HTN1, ARF3, KRTAP5-14P, MRPS17P1, ACOT11, ASPA, NACC1, CFAP92, MTND3P3, PRRC2A, YWHAEP2, LPIN3, MYO15A, ACBD7, TSPY16P, TMEM105,
TMEM213, ZC3H8, TAF8, EXOSC6, IGHD2OR15-2A, IGHD2OR15-2B, SH2D3A, ZNF829, F2RL3, PBX2, SPATA6L, MTO1, PRPF19, ELOCP9, PCBD2, ALG14, SZRD1, EIF4G1, AKT1, ZNF99, HINFP, CFAP69, DAND5, TMEM212, FAM227A,
CDY8P, NELFB, ZBTB3, ZNF785, AGO3, ERCC4, CA5B, RHD, LRRC74B, NUCB1, SLC26A8, FAM168B, CHMP4B, LINC02210, CYSLTR1, TMEM192, RAD23B, BNIP3P28, MOGS, HYKK, MTHFD2P1, RAD52, MGAT4C, SLC25A16, BROX,
LRTM1, ZNF969P, SUZ12P1, CNKSR3, PDE4C, INO80C, PSPN, MTND3P20, USHBP1, PTPA, SLC27A5, MDM4, PRKCSH, OPRD1, TCAF2, FAM228B, PTGIR, SLFN12L, SLC14A2, METTL21A, SFXN2, SDF4, INPPL1, VRK3, CAPNS1,
SPIRE2, RAB1B, P4HB, NIFKP4, MGAT4B, AP1M1, KCTD19, CDC42BPB, HDLBP, CCNB3P1, SLC52A1, ZNF562, SEC61A1, MPLKIP, GTF2IP7, NOL9, HERC2P8, FOXL2NB, USP5, HERC2P5, RNFT2, PLA2G4C, TAOK2, ZNF37BP, MARVELD3,
CCDC125, SHISA9, TTC7B, RAD51D, CFAP74, LASP1, LRRC59, GK5, LHFPL5, ZNF101, NOP9, WDPCP, SLC9A4, GALR1, HNRNPUL2-BSCL2, CARM1, NDUFV3, LIN52, FLII, PDCD6IPP2, ELOCP10, ELOCP34, ABCA9, TNRC6B, SREBF2

Transcription factor: ZNF557 (zinc finger protein 557)
